abnormal circulating interleukin-17 level
Mus musculus (genes given as human orthologs), Harmonizome dataset MPO Gene-Phenotype Associations

anomaly in the amount in the blood of a proinflammatory cytokine produced primarily by T-cells or their precursors (Mammalian Phenotype Ontology, MP_0008613)

Link: http://www.informatics.jax.org/searches/Phat.cgi?id=MP:0008613
Set type: phenotype
Association: gene-phenotype associations from phenotyping studies of knockout mice
Measurement: association by various assays depending on phenotype

Genes (13):
CLEC4D, CLEC4E, CLEC7A, IL10, IL10RA, IL2, IL22, LYN, NCKAP1L, NFIL3, NFKBIA, PLCD1, PTPN6
